Gene set: pararubral nucleus, m1 part
Species: Mus musculus (genes given as human orthologs)
Database: Harmonizome dataset Allen Brain Atlas Adult Mouse Brain Tissue Gene Expression Profiles
Set type: tissue
Association: gene-tissue associations by differential expression of gene across tissues
Measurement: gene expression by in situ hybridization

High expression (334):
CYP2F1, IL33R, C8orf76, CLPTM1L, GLTPD2, SLC37A2, LRRC61, CAND1, EXD1, SLC9B2, TEDDM1, NAA50, BCAS1, TRNT1, RECQL, MBOAT1, MICOS10, MRPL21, SLC45A1, SDCCAG8, NPAS1, SHD, ERCC6L, FAM81B, NANOS3,
PPP1CB, SLC4A9, COASY, INVS, CD3G, RBPJ, LRRCC1, TMEM81, CEP43, KCNS3, VPS33B, FNIP2, B3GAT3, NDC1, NECAP1, TACC3, POC1B, LRRC24, SPN, C6orf163, IARS2, PTGER2, MOS, MIF, DBX1,
TEX35, MBD5, THADA, FAM169A, HINT3, GTF3C6, ATP7B, TICAM1, CCDC184, ISG20, TRIM7, MIX23, RIC3, FSIP2, BBS4, HPS3, FBXW10, EBNA1BP2, NAP1L4, IL1B, CHDH, ALK, NDUFA3, SLCO1B3, DNAAF2,
MTMR2, TAGLN3, ANGPTL3, GLRX, TOMM22, FYTTD1, PCDHB4, DNPEP, USPL1, PIGQ, CHCHD2, TTC23L, TIMM23, PRDX2, CNST, PIGL, ISL2, NDUFAF4, NSUN4, CCDC124, TAS2R16, UGT1A4, TOGARAM2, NLRP12, SLFNL1,
HNRNPH2, UQCRFS1, KIF3A, ISCU, TTF2, CHRNB3, COX14, CCDC93, PDCD2, DEPDC1B, GABRB2, INA, OSTM1, IL22RA1, SLC36A1, MSH2, LIX1, SLC18A2, ALDH1L1, PMS1, MZT1, PRSS21, APOL2, SLC39A13, PRSS36,
BAP1, SNRNP48, BLOC1S5, CD48, SLC6A3, MYOF, PGAP6, CPLX1, COPG1, ZNF395, MRPL9, C1QL2, AGTR2, REC114, RRP12, ELMOD1, NIPA1, ANKRD34B, WASF3, SPSB2, INTS2, DTNB, TYK2, MOB2, RIDA,
MARK1, CCDC89, DHX36, PSMD5, MAD2L1, ARHGAP29, TSPAN12, COG6, HSF2BP, TIMM8A, IGSF23, FBXO9, SNAPC5, NXPE3, AP5Z1, PPIF, NPAS3, SNX13, TMEM208, YES1, C1orf159, PPARGC1A, TIMM10B, AKR1C4, MRPL18,
PARG, NCKIPSD, TIMM17A, PIGY, RHOQ, OSBPL9, KLHDC8A, INTS4, UBE2M, ANGPTL1, RCAN2, ANXA10, AP1M1, OGDHL, TSEN15, TXNL4A, CETN1, TRAPPC12, ZNF275, WDR75, PLEKHA8, COQ6, RND1, EIF4A2, OR2V2,
SPEM1, ADAD2, IGSF10, ATP5MG, MAGEH1, GEM, MYOM2, AP2M1, GUCY2C, NTAQ1, PPIE, VPS29, CPEB3, BNIP2, OR51B6, DGUOK, RASSF5, RIPK3, COPG2, PDE7A, CLIC6, ZNF707, SELE, SLC13A2, HSPE1,
DCK, EMILIN3, RBPJL, PLXNA1, SS18L2, TIGAR, WARS1, SLC6A16, FNDC10, SERF2, AFG2A, SLC35A3, LDAH, DDX47, DCP2, LIN52, RLIM, ENO3, DYNLT3, VWC2L, IQCJ, TCERG1, ATP5MC3, MRGBP, C9orf72,
SP1, DDC, TMEM80, ABRA, BLOC1S6, ZCWPW2, TXNRD3, TAF4, PANX1, AMER1, FAM229B, TYMS, KLHL11, NKRF, VAV2, RECQL5, ANO10, SURF2, RSF1, SACK1F, CHRNA4, ASPSCR1, PAQR5, UBE2V2, SYS1,
MPC1, TNFAIP6, TNFSF14, FAM185A, CCDC25, HHATL, TTC23, USP5, CFAP95, GLYCTK, ZBTB25, NTSR1, RAB11A, DGLUCY, CASP9, EN1, KIFC3, ITPRID1, MARK4, DNAJA3, TMEM185A, MORC1, RRAGB, PTTG1, NLRP6,
PCDH9, NAPSA, CABLES2, MTOR, ALDH5A1, OXLD1, PTCD2, EIF2S3, ALDH1A1, MKRN3, TSLIG3C, GSDMD, SPACA9, THOC2, EDN3, CXCL16, CALCRL, TMEM87A, RAB33B, RNF113A, DRC2, ESRRG, CLGN, RAB3GAP1, EIF4E2,
PAQR4, TMED10, TTC39B, FOXA1, CDC6, SLC10A1, STAM, KLF14, ARMC6

Low expression (312):
TM4SF4, C8orf74, NPR1, B3GNT2, PIEZO2, LY96, TCP11L2, COX7A1, RNF169, EFHC1, C2orf80, THBS2, FYCO1, DDX3Y, POPDC2, IFI44L, HAS1, MZF1, ZDHHC18, MYO1E, MEI4, ALKBH1, SHBG, ALOX12, GTF2A1,
SKAP1, ERMAP, PTPRR, FNDC3B, UBTD2, PARP9, USP46, CTDSP1, NEMP2, KMO, WFDC9, PCDHGB2, MCM6, PCDHGA4, CNOT4, DCTPP1, DPEP1, KCNMB2, MYOZ1, NLRP3, FIRRM, CEP57L1, TNRC18, NR3C1, ELK3,
CALML4, LRRC30, GZMA, MNMIP1, ATP10B, PARD3B, ALPI, NECAP2, HES5, BCL2L11, SLC16A7, MSTN, CALHM4, ITGB3BP, ZIC1, ADRA2A, IFIT1B, APEX2, SCNN1A, SYCP1, IL18, HECA, ARID5A, TCEANC, ARHGAP31,
OR2T1, TAAR6, ZNF408, DDX6, TCP11X2, CATSPER1, S100A6, GPR151, DPYD, TXNDC2, NRXN1, FGFBP3, GABRG3, PNRC2, CNOT8, CD28, CFAP54, FIGNL1, FIZ1, CLDN10, MAGT1, SOCS6, KCNQ4, CDK19, PUS3,
TM2D2, VASH1, SSMEM1, KCNU1, DYRK1B, TMEM185B, CPLX4, TXLNB, PCDHGA1, CDT1, HLF, EIF4EBP1, SLC12A4, TLR6, EGFL6, HTR5A, EGFR, BCL9L, FRMD6, PLA2G2D, REM2, NADK, BCDIN3D, LOXL4, ISLR2,
MPPED2, CALHM6, DARS2, SYT5, FOXR1, TICAM2, POF1B, NDP, SDR42E1, SLC7A11, SSTR5, CA12, IL21R, EXPH5, KCNK4, CACNA1S, GAB3, MYH3, ECM2, SMAD3, CCDC28B, TRAT1, SP110, TOX, AXIN2,
MAJIN, FLI1, PRKAA2, VASN, CDX2, KCNMB1, BTBD9, CYB5B, GBP5, ITGA8, TMEM100, ZNF608, NID2, PIWIL4, VEGFC, MAFB, TOM1L1, CD36, ETV4, RS1, IL2RB, CD37, UBE2C, OTOP1, NRAS,
FOXO1, BAG4, PSMD8, MTPN, PCDHGA6, PABPN1L, AVEN, RRH, TSPAN31, TCF4, ADH1C, PCDHGA12, ANGEL1, SURF4, MMD, SP7, FRZB, CRISPLD1, CPED1, PDE7B, DRC5, RGMB, SMARCAD1, DKK1, SPTLC3,
ACAP3, AQP2, DCPH1, ROR2, ADGRF2P, LRRC18, HOXC10, IL17RE, USP36, COL9A3, EDNRB, PLEK, CD300LB, CDKL5, CNOT3, SYCP2, GPR149, RNF20, LDLRAD3, BIK, XRCC1, LRRC66, ARHGAP17, ZNF282, SLC22A6,
SLC26A11, IL20RA, SLC13A4, G2E3, SPHK2, MRC2, HOXD12, PRKCQ, RBM4B, HLTF, YAE1, LGI4, TMEM109, KRT24, LMNB2, MCOLN2, CD300E, TTR, KCNIP2, EMILIN1, GM2A, NIPAL1, MCOLN3, SERINC2, DTX2,
EID1, DBX2, NLRP2, PCDHGA3, LSM2, RAI2, TNIK, PPIL6, RBPMS, DPP3, POLR2G, RNFT1, TMEM52, RASL10A, CCDC14, DENND4C, CADM1, ZRANB3, FBN1, SARDH, GOLGA7B, AQP7, PDZRN3, ADAMTS20, C19orf67,
RYR1, DNAAF9, NOL4, APOOL, WFDC8, CREB3L2, PFKFB4, MEGF10, DDN, MTHFS, TGFB1I1, MYL12B, AMER3, SACK1A, FKBP5, TTC16, CRYM, SMARCC2, BRPF3, MUC15, KIF4A, GLRX2, TSACC, SLC4A1, SLC68A1,
RELN, EYA2, CACUL1, NME4, STUM, C1orf162, TRDN, PHEX, TBX4, TEKT5, FBXO6, PPAT
